Organism: Rattus norvegicus
Source: MSigDB C2, Enrichment Map gene sets
Note: members projected from human orthologs

Genes (7):
Crebbp, Lpl, Med1, Ncoa1, Pparg, Ppargc1a, Rxra

Pathway: BIOCARTA_PPARG_PATHWAY
